# nuclear pore inner ring

Organism: Drosophila melanogaster
Source: Gene Ontology annotations
Aspect: cellular component
Evidence codes: IBA biological aspect of ancestor; IDA direct assay; ISS sequence or structural similarity

A subcomplex of the nuclear pore complex (NPC) that forms the inner rings of the core scaffold, a lattice-like structure that gives the NPC its shape and strength. In S. cerevisiae, the two inner rings are each composed of Nup192p, Nup188p, Nup170p and Nup157p. In vertebrates, the two inner rings are each composed of Nup205, Nup188 and Nup155. Components are arranged in 8-fold symmetrical 'spokes' around the central transport channel. A single 'spoke', can be isolated and is sometimes referred to as the Nup170 complex.

Genes annotated directly (4):
- Gp210 (Glycoprotein 210 kDa): part of, IDA PMID:17682050
- Nup154 (Nucleoporin 154kD): part of, IBA
- Nup188 (Nucleoporin 188kDa): part of, ISS; IBA
- Nup205 (Nucleoporin 205kD): part of, ISS; IBA

Identifier: GO:0044611
Synonyms: Nup170 complex
Parent terms: is a nuclear protein-containing complex; part of nuclear pore
